# PDGFRA (platelet derived growth factor receptor alpha)

Organism: Homo sapiens
Source: KEA3, The Kinase Library library
Content: substrates predicted from peptide-array kinase motifs

Predicted substrates (69):
- ACLY (ATP citrate lyase)
- AK7 (adenylate kinase 7)
- ANXA2 (annexin A2)
- AXL (AXL receptor tyrosine kinase)
- CBLB (Cbl proto-oncogene B)
- DAB1 (DAB adaptor protein 1)
- DDR1 (discoidin domain receptor tyrosine kinase 1)
- DDR2 (discoidin domain receptor tyrosine kinase 2)
- DLG3 (discs large MAGUK scaffold protein 3)
- DYRK1A (dual specificity tyrosine phosphorylation regulated kinase 1A)
- DYRK1B (dual specificity tyrosine phosphorylation regulated kinase 1B)
- EIF1 (eukaryotic translation initiation factor 1)
- EIF1B (eukaryotic translation initiation factor 1B)
- EIF3I (eukaryotic translation initiation factor 3 subunit I)
- ELMO2 (engulfment and cell motility 2)
- EPHA7 (EPH receptor A7)
- EPPK1 (epiplakin 1)
- FDFT1 (farnesyl-diphosphate farnesyltransferase 1)
- FLT4 (fms related receptor tyrosine kinase 4)
- FPR2 (formyl peptide receptor 2)
- IFNAR1 (interferon alpha and beta receptor subunit 1)
- IGF1R (insulin like growth factor 1 receptor)
- IL2RB (interleukin 2 receptor subunit beta)
- IL6R (interleukin 6 receptor)
- INPP4B (inositol polyphosphate-4-phosphatase type II B)
- INSR (insulin receptor)
- ITSN1 (intersectin 1)
- JAK2 (Janus kinase 2)
- JUNB (JunB proto-oncogene, AP-1 transcription factor subunit)
- KIT (KIT proto-oncogene, receptor tyrosine kinase)
- LARP1 (La ribonucleoprotein 1, translational regulator)
- LPP (LIM domain containing preferred translocation partner in lipoma)
- MERTK (MER proto-oncogene, tyrosine kinase)
- MRPS27 (mitochondrial ribosomal protein S27)
- MST1R (macrophage stimulating 1 receptor)
- MYO1G (myosin IG)
- NDUFB10 (NADH:ubiquinone oxidoreductase subunit B10)
- NDUFS6 (NADH:ubiquinone oxidoreductase subunit S6)
- NEDD4 (NEDD4 E3 ubiquitin protein ligase)
- NOX4 (NADPH oxidase 4)
- NOX5 (NADPH oxidase 5)
- NTRK1 (neurotrophic receptor tyrosine kinase 1)
- NTRK2 (neurotrophic receptor tyrosine kinase 2)
- NTRK3 (neurotrophic receptor tyrosine kinase 3)
- PALS1 (protein associated with LIN7 1, MAGUK p55 family member)
- PLEKHA6 (pleckstrin homology domain containing A6)
- PLXNB1 (plexin B1)
- PPP2CA (protein phosphatase 2 catalytic subunit alpha)
- PRUNE2 (prune homolog 2 with BCH domain)
- PSMA2 (proteasome 20S subunit alpha 2)
- PTBP1 (polypyrimidine tract binding protein 1)
- PTK2B (protein tyrosine kinase 2 beta)
- RIPK1 (receptor interacting serine/threonine kinase 1)
- SEC14L2 (SEC14 like lipid binding 2)
- SEC14L3 (SEC14 like lipid binding 3)
- SGMS2 (sphingomyelin synthase 2)
- SHROOM1 (shroom family member 1)
- SLC20A2 (solute carrier family 20 member 2)
- SLC7A6 (solute carrier family 7 member 6)
- SUV39H2 (SUV39H2 histone lysine methyltransferase)
- SYNCRIP (synaptotagmin binding cytoplasmic RNA interacting protein)
- THRB (thyroid hormone receptor beta)
- TLN1 (talin 1)
- TTN (titin)
- TUBGCP5 (tubulin gamma complex component 5)
- UBAP2 (ubiquitin associated protein 2)
- UBAP2L (ubiquitin associated protein 2 like)
- UGDH (UDP-glucose 6-dehydrogenase)
- USP31 (ubiquitin specific peptidase 31)
